Transcription factor: ZNF793 (zinc finger protein 793)
Species: Homo sapiens
Database: ChEA3, ARCHS4 co-expression library
Content: the 300 genes whose expression follows the factor's most closely across public RNA-seq samples

Co-expressed genes (300):
CA5A, SLC35E3, ZNF556, FAM221A, ZBTB8B, TSLIG3C, RPS6KA5, ZNF506, ZBTB8A, CCDC122, MPV17L, HERC2P8, HERC2P5, MCF2L2, ZNF713, TLCD2, ZNF445, ZNF554, GEMIN6, ORC4, AP4S1, TRIM73, ZNF891, WTIP, NPFFR1,
PCDHA4, LRRC57, NMNAT1, TCF23, ZNF26, ZNF774, PKD1L2, SLC9A4, OPHN1, GTF2IRD2, KIR3DX1, TMEM192, TRIM72, TMEM212, METTL21A, ACBD7, HCAR1, ZNF850, C5AR2, CNKSR3, CYSLTR1, RILPL1, TMEM266, HNRNPA1P54, BCAS4,
WDPCP, ADAMTSL3, OLA1P3, TCEANC2, SHISA9, KPNA5, MORN3, ZNF70, ZNF431, OPA3, ACOT11, ZNF382, OR7D2, ZNF8, XKR9, C2CD3, FAM228B, ZNF665, MGAT4C, CATSPERG, AP1M1, ABCC9, CFAP69, AGO3, ZNF716,
ASB3, ZNF383, SPIRE2, FAM227A, PSPN, HTN1, HELB, ZNF785, PEX26, ZNF674, RASGRP3, SLC25A16, LRRC74B, CLN3, GABPB2, MRPS17P1, KIF6, TOGARAM2, PCDHB1, XPNPEP3, PDE4C, ODF2L, ATP1A4, ZKSCAN3, PGBD4,
RPAP2, SLC27A5, INTU, SH2D3A, ADAMTS4, CCDC125, TBC1D8B, FRK, DAPK2, PPP5D1P, TCAF2, PCDHGA6, ADGRD2, SPATA6L, FBXO48, RBM22P2, REXO1L1P, HINFP, ZBTB25, MOGAT3, MIPOL1, MYLK3, USP8, ZNF320, CNR2,
IZUMO2, MTO1, OR7E94P, PCSK7, SPC25, SLC26A8, CLN5, ZNF829, P2RX5-TAX1BP3, RNFT2, TTC7B, NUGGC, SPINK9, METTL2B, LINC02210, DAND5, EFCAB12, ASTN2, DMAC2L, ZNF726, ASPA, SCLY, KCNG4, FOXL2NB, DISP2,
GK5, SCAND2P, CCDC30, ZNF562, KIAA1328, WFDC1, SULT1B1, PXMP4, CFAP54, ZDHHC24, PDZD7, TMEM105, IDO2, SLC14A2, GNRHR2, MPLKIP, ABCA9, L2HGDH, GALR1, TMEM213, FAM153CP, INO80C, USHBP1, HYKK, CYB5R5,
CCNB3P1, NEDD4, CA5B, NDUFV3, LHFPL5, MANSC1, RDH13, TSPAN10, CDKL5, ORC6, OLA1P2, PRR19, TFAP4, OPRD1, KLHL33, KCTD19, XKR4, FSIP2, ORAI2, SPRYD4, NOS1, NSRP1, SLC52A1, RHBG, PLEKHD1,
TERB1, NEK5, ZNF37BP, CFAP92, CFAP74, POLR2J3, CHRNA7, ELOCP33, EBPL, SLC28A2, PLA2G4C, SPACA6, FAM177A1, SLC36A2, PCDHA9, SCIMP, CEACAM22P, PDE11A, IRGQ, TRMT9B, IHO1, MAS1, PDCD6IPP2, ZNF843, FBXL20,
F2RL3, ZNF283, ZNF844, CYP27C1, IFT22, TAF8, RASEF, CRPPA, KCNB1, ZNF396, GRAMD4P3, PTGES3L, ZNF490, GTF2IP7, STMND1, TMEM182, GLB1L3, RAD51D, EFCAB11, GANAB, SLC25A45, LRRC36, U2AF2, ZNF587, RPP14,
YIPF4, MAPKAPK5, ZNF519, BNIP3P28, SFT2D2, MTFMT, KCNE4, PAAF1, GSTO2, CSPG4P12, LRRD1, FGF13, STPG1, POLN, ISY1-RAB43, KCNV1, MARVELD3, DRAXIN, ZNF273, SZRD1, AMD1P4, AACS, MTND4P30, ABHD1, GYG2P1,
UBXN2A, ZBTB3, SLC35A3, ZNF264, PTGR2, FAAP24, PCBD2, TCTN1, ZNF471, FER1L5, BCL2L15, ADAM32, APH1A, DHODH, PROSER3, CHST6, CYP4F8, ALG14, DNAL1, LRRC59, SFXN2, ZC3H8, SLFN12L, ATP9B, CDHR4
